Organism: Sus scrofa
Source: Gene Ontology annotations
Aspect: molecular function
Evidence codes: IBA biological aspect of ancestor

Genes annotated directly (2):
- GNA12 (G protein subunit alpha 12): enables, IBA
- GNA13 (G protein subunit alpha 13): enables, IBA

GO term: D5 dopamine receptor binding
Binding to a D5 dopamine receptor.
Identifier: GO:0031752
Synonyms: D1B dopamine receptor binding
Parent terms: is a dopamine receptor binding
